Bronchiectasis
Homo sapiens, Enrichr library DisGeNET

Set type: genes associated with a disease
Resource: https://www.disgenet.org

Genes (111):
ICOS, MMP1, TAP1, NFKB1, BLM, MBL2, TAPBP, SEC14L2, TLR2, CD8A, IL1B, USO1, SPAG1, DNAAF1, DNAI2, DNAAF11, NFKB2, SCNN1B, FAM13A, DRC1, MT1E, SFTPD, ODAD1, B2M, MS4A1,
ELN, PRKCD, CD19, DNAAF19, RSPH1, DNAH11, RTEL1, IL21R, HYDIN, ABCA3, TERC, MICA, JMJD6, MUC5B, TNFRSF13C, COPD, NBN, RMRP, CR2, IL23A, CXCR4, MMP9, ISYNA1, MMP8, CCNO,
STAT3, TRIM21, ICAM1, TNFRSF13B, TNFSF12, RSPH3, CFAP298, NXF1, SERPINA1, DNAAF4, IL17A, PIK3CD, TNF, IGHM, SSB, CD81, NOS2, RSPH9, TAP2, DNAAF6, SFTPA2, IL1A, FLNB, DNAI1, RSPH4A,
LRBA, MBL3P, SFTPA1, DNMT3B, ODAD4, STAT1, HLA-B, TERT, CCDC39, HLA-C, FCN2, DRC2, SCNN1A, CXCL8, PARN, CFTR, CCDC40, ATP11A, FOXP3, DPP9, PGM3, DNAL1, ODAD3, ODAD2, SFTPC,
STN1, ZMYND10, DRC4, TGFB1, CFI, FCGRT, DSP, CTSB, ATM, DNAAF3, SCNN1G
